GO term: ribose phosphate diphosphokinase activity
Species: Schizosaccharomyces pombe
Database: Gene Ontology annotations
Description: Catalysis of the reaction: D-ribose 5-phosphate + ATP = 5-phospho-alpha-D-ribose 1-diphosphate + AMP + 2 H+.
Identifier: GO:0004749
Synonyms: ribose-phosphate pyrophosphokinase activity
Parent terms: is a diphosphotransferase activity
Aspect: molecular function
Evidence codes: IBA biological aspect of ancestor; IEA electronic annotation; ISS sequence or structural similarity

Genes annotated directly (3):
- prs5 (ribose-phosphate pyrophosphokinase Prs5): enables, IEA; ISS; IBA
- SPOM_SPAC4A8.14 (ribose-phosphate pyrophosphokinase): enables, IEA; IBA
- SPOM_SPCC1620.06C (ribose-phosphate pyrophosphokinase): enables, IEA; ISS; IBA
